Organism: Mus musculus
Source: Gene Ontology annotations
Aspect: biological process
Evidence codes: IEA electronic annotation; IMP mutant phenotype; ISO sequence orthology

Genes annotated directly (2):
- Prkcg (protein kinase C, gamma): involved in, ISO; IEA
- Glp1r (glucagon-like peptide 1 receptor): involved in, IMP PMID:10650957

GO term: response to psychosocial stress
Any process that results in a change in state or activity of a cell or an organism (in terms of movement, secretion, enzyme production, gene expression, etc.) as a result of exposure to aversive or demanding psychological and social conditions that tax or exceed the behavioral resources of the organism.
Identifier: GO:1990911
Parent terms: is a multicellular organismal response to stress
